Organism: Homo sapiens
Source: Alliance of Genome Resources disease annotations
Evidence codes: IAGP association of genotype and phenotype; IEA electronic annotation

Associated genes (2):
- HARS1 (histidyl-tRNA synthetase 1): implicated, IAGP | implicated via orthology, IEA based on HTS1 (Sce)
- HARS2 (histidyl-tRNA synthetase 2, mitochondrial): implicated via orthology, IEA based on HTS1 (Sce)

Disease: Charcot-Marie-Tooth disease, axonal type 2W
A Charcot-Marie-Tooth disease type 2 that has material basis in heterozygous mutation in the HARS gene on chromosome 5q31.
Identifier: DOID:0110162
Synonyms: AUTOSOMAL DOMINANT CHARCOT-MARIE-TOOTH DISEASE TYPE 2W; CHARCOT-MARIE-TOOTH DISEASE, AXONAL, AUTOSOMAL DOMINANT, TYPE 2W; Charcot-Marie-Tooth disease type 2W; Charcot-Marie-Tooth neuropathy, type 2W; CMT2W
Parent terms: is a Charcot-Marie-Tooth disease type 2; is a autosomal dominant disease
